# abnormal S wave

Organism: Mus musculus
Source: Mouse Genome Informatics, Mammalian Phenotype annotations of single-gene genotypes

any anomaly in the S wave which represents the end of ventricular depolarization and corresponds to an isoelectric state rather than mechanical ventricular relaxation

Genes whose perturbation gives this phenotype (1):
- Dsg2 (desmoglein 2): Dsg2<tm1d(EUCOMM)Wtsi>/Dsg2<tm1d(EUCOMM)Wtsi> PMID:27170944

Identifier: MP:0011920
Parent terms: is a abnormal heart electrocardiography waveform feature
